Organism: Homo sapiens
Source: Harmonizome dataset GAD Gene-Disease Associations
Set type: disease
Association: gene-disease associations curated from genetic association studies
Measurement: genetic association by data aggregation from genome-wide association and other genetic association studies

Genes (7):
- FGFR1 (fibroblast growth factor receptor 1)
- POMC (proopiomelanocortin)
- CD40LG (CD40 ligand)
- NKX2-1 (NK2 homeobox 1)
- LHCGR (luteinizing hormone/choriogonadotropin receptor)
- UGT2B4 (UDP glucuronosyltransferase family 2 member B4)
- GHRH (growth hormone releasing hormone)

Gene set: menarch; obesity; pof - premature ovarian failure; polycystic ovarian syndrome; polycystic ovary syndrome; primary ovarian insufficiency; puberty, delayed; puberty, precocious
disease cluster belonging to disease group metabolic (Genetic Association Database)
